# HP_SPONGIOSIS

Organism: Homo sapiens
Source: MSigDB 2026.2.Hs, Human Phenotype Ontology

Spongiosis. Spongiosis refers to the increased intercellular edema in the epidermis resulting in the pulling away of the keratinocytes from their surrounding desmosomes. Histologically, the spongiotic tissue reaction pattern involves the accumulation of fluid in the intercellular spaces of the epidermis, making the desmosomes junctions more easy to appreciate. Parakeratosis forms above the areas of spongiosis. The foci of spongiosis can be microscopic to grossly identifiable clinically with vesicles or bullae. [PMID:28237387, PMID:37445645]

Members (6):
IRF4 DNM1L SPINK5 RAG1 RAG2 DCLRE1C

Exact source: HP:6001166
